GO term: regulation of protein localization to cell-cell junction
Species: Rattus norvegicus
Database: Gene Ontology annotations
Description: Any process that modulates the frequency, rate or extent of protein localization to cell-cell junction.
Identifier: GO:0150106
Parent terms: is a regulation of protein localization
Regulates: regulates protein localization to cell-cell junction
Child terms with annotated genes: positive regulation of protein localization to cell-cell junction (4); regulation of protein localization to adherens junction (2)
Aspect: biological process
Evidence codes: ISO sequence orthology; ISS sequence or structural similarity

Genes annotated directly (1):
- Zdhhc7 (zDHHC palmitoyltransferase 7): involved in, ISS; ISO

Further genes annotated to more specific terms (5):
Ctnnd1, Dsg2, Dsg3, Pecam1, Vcl
